Gene set: hsa-miR-4685-5p
Species: Homo sapiens
Database: Harmonizome dataset TargetScan Predicted Conserved microRNA Targets
Link: http://www.targetscan.org/cgi-bin/targetscan/vert_70/targetscan.cgi?mirg=hsa-miR-4685-5p
Set type: microRNA
Association: target gene-microRNA associations predicted using conserved miRNA seed sequences
Measurement: association by computational motif search

Genes (333):
USP42, CRYBG2, DDTL, TACC1, BOLA1, KCNS2, GRB10, KIAA1191, NR5A1, DEDD2, PSMD9, PPP3CB, GLMP, MEGF11, VPS39, MICOS10, SYT9, RPL41, RAB24, VWA5B1, SOWAHC, INTS3, BSDC1, MED13L, ZXDC,
DCAF11, SLC8A3, ZNF317, ERF, OVCA2, PPFIA4, KBTBD13, NOTCH2, MIEF1, ZFYVE1, TEAD2, CTSH, SMYD5, ATP2B1, ZNF768, CDCP1, KY, KPNA6, DCAF8, FOXP3, MATCAP1, SEZ6L2, GRM2, SEZ6, E2F1,
SPACA4, PLXNB1, ETV4, KCNE5, KCNQ4, EFTUD2, ABAT, TENM4, CSF1, CNOT3, PRMT2IP, CD320, CD300LG, CDH23, SLC22A7, ACTR1A, ZDHHC5, DAB2IP, TRIM67, KLC2, MVB12A, SIN3A, PRR3, EHMT2, UBALD1,
PTGFRN, TNNI1, NAPA, PLXNA4, SSPN, ABLIM2, MMP11, XKR8, GYS1, MYRF, MEGF8, TNK2, PPARGC1A, ANKRD13B, PPARGC1B, NRBP2, THPO, FBXO44, VPS37D, CHAC1, TBKBP1, CALCOCO1, SAMD12, GRM8, SYNDIG1,
NALF2, SCARA3, RAPGEF2, ADAT1, CHTF8, DENND4B, ZER1, MTCL2, NTN1, NKIRAS2, DENND2B, BTBD9, AK1, UBE2Q1, MPHOSPH8, KCTD20, RIMS1, MSI1, HLF, IRAG1, CNR1, WNT2B, MAGIX, MAZ, NRXN2,
TEX261, RAB5B, PPP2R5D, TMEM33, B3GNT7, NHSL1, BAZ2A, SLC6A7, STAC2, KIF17, DIAPH1, GGA3, LYPD3, ABI2, SCMH1, MDGA1, TNPO2, THRA, CDIPT, KIRREL1, KDSR, CTDNEP1, TMEM108, WDTC1, KCNK15,
RAB22A, ALAD, HIPK2, TMEM239, CCDC69, BCL2, RIC8B, RELT, PPAT, LRRC15, ANGEL1, NCKAP5L, ADAMTS4, KLHL6, NEK9, SYTL4, PLXDC1, GANAB, C1QL4, PDAP1, RAD9A, NNAT, TAL1, DNAJB12, DACT3,
VPS25, MTUS2, ARRDC1, ELOVL3, CELF3, AKT1S1, SH2D2A, ZNF740, NR4A2, TEAD1, TRAF4, COL8A2, ZNF618, SENP1, EIF4B, IRF1, SEMA3B, JPH2, MMP2, GNB2, ARF3, GIT1, SCAMP5, KIAA0930, LIMD2,
ADAMTS10, STRN4, UBFD1, SYS1, PIM3, CTNNBIP1, MLXIPL, PCDH9, CYTH3, DGKG, CEBPA, CYB5R5, NRN1, GRIK3, SLC35A4, CD44, ADCYAP1R1, ACVR1B, SMYD4, FECH, AP3M1, MMP24, ARIH2, SSH2, CTNND1,
SIPA1L3, SYT3, PATJ, NFIA, AOPEP, CFL1, NRAS, ORC5, USP46, KCNH2, GNAI2, RNF149, ASAP3, NHSL3, EPHB3, GPD1, HSPG2, CTIF, CREBBP, GPR61, NPTX1, MEX3A, TMEM250, SH3TC2, ORAI2,
PIP4P1, NPAS4, KLHL9, MLEC, SRRM3, SCN2B, CSMD2, ESRP2, CD6, ELK1, GATC, CREBZF, ZNF526, ARHGAP1, CLPTM1, GRID2IP, SPTB, RAPGEF3, ASIC1, ACAP3, KMT2D, LUZP1, ATG13, RGS3, GAS7,
ESRRA, PIM1, GPR173, INSR, FRMD8, VDR, ZMIZ2, ZNFX1, KLHL26, KLF8, TCEANC2, OLFML2A, NLGN2, SPNS2, SHANK3, NAV1, FURIN, CRISPLD2, PDE4D, GATAD2A, CRHR2, LGALSL, MAPK14, BNC2, FGFR1,
SPRY3, UTP25, SLC6A17, LZTS1, DNAJC27, DAGLA, PSKH1, CYP26B1, ANKRD52, SLCO2B1, KLF13, NFAM1, PEG10, SLC4A1, SIAH3, FKBP5, IGF2BP1, RNF44, CYB561D1, PHKG2, STRN, SP1, RBMS2, NECTIN1, TSTD2,
FZD4, KLLN, SEPTIN3, IGLON5, ANKFY1, C10orf105, NDOR1, GATAD2B
